chemical compound accumulation: increased (tetramethylpyrazine)
Saccharomyces cerevisiae S288C, Saccharomyces Genome Database phenotype annotations

Parent terms: is a chemical compound accumulation: increased

Genes whose perturbation gives this phenotype (2):
- BDH2 (putative dehydrogenase BDH2): overexpression, classical genetics PMID:33324376
- BDH1 ((R,R)-butanediol dehydrogenase): null, classical genetics PMID:33324376
